GO term: protein serine pyrophosphorylase activity
Species: Mus musculus
Database: Gene Ontology annotations
Description: Catalysis of the reaction: protein phospho-serine + inositol 5-triphosphate pentakisphosphate = protein diphospho-serine + inositol 5-diphosphate pentakisphosphate.
Identifier: GO:0141090
Parent terms: is a phosphotransferase activity, phosphate group as acceptor
Aspect: molecular function
Evidence codes: IEA electronic annotation; ISO sequence orthology; ISS sequence or structural similarity

Genes annotated directly (1):
- Uap1 (UDP-N-acetylglucosamine pyrophosphorylase 1): enables, ISS; IEA; ISO
